# 11573962-Table1

Organism: Homo sapiens
Source: Harmonizome dataset GeneSigDB Published Gene Signatures
Set type: PubMedID
Association: gene-PubMedID associations by PubMedID of publication reporting gene signature
Measurement: association by data aggregation

Genes (23):
ACTB, ATF2, BAX, CD5, CDKN1A, CDKN1C, CDKN2D, CYP19A1, EGR1, EI24, FASLG, FOS, GADD45A, GAPDH, HSF1, HSP90AA1, HSPB1, IL2, LITAF, MDM2, NFKB1, NFKBIA, TP53

Study: PMID:11573962
Link: http://genesigdb.org/genesigdb/signaturedetail.jsp?signatureId=11573962-Table1
